GO Biological Process Annotations 2025
Organism: Homo sapiens
Source: Harmonizome
curated annotations of genes with biological processes

positive regulation of feeding behavior: AGRP, CFAP20, INSL5, NR4A3, SGIP1
  Any process that activates or increases the frequency, rate or extent of feeding behavior. (Gene Ontology, GO_2000253)
B cell apoptotic process: BAX, TNFRSF21
  Any apoptotic process in a B cell, a lymphocyte of B lineage with the phenotype CD19-positive and capable of B cell mediated immunity. (Gene Ontology, GO_0001783)
negative regulation of axon guidance: PTPRU, SLIT2
  Any process that stops, prevents or reduces the frequency, rate or extent of axon guidance. (Gene Ontology, GO_1902668)
cellular response to glyoxal: PARK7
  Any process that results in a change in state or activity of a cell (in terms of movement, secretion, enzyme production, gene expression, etc.) as a result of a glyoxal stimulus. (Gene Ontology, GO_0036471)
positive regulation of chondrocyte proliferation: LTF, SIRT6, SIX2, SOX9
  Any process that stops, prevents, or reduces the frequency, rate or extent of the multiplication or reproduction of chondrocytes by cell division, resulting in the expansion of their population. A chondrocyte is a polymorphic cell that forms cartilage. (Gene Ontology, GO_1902732)
negative regulation of cystathionine beta-synthase activity: MTRR
lysine catabolic process: AASS, CRYM, HYKK, PIPOX, SLC25A21
  The chemical reactions and pathways resulting in the breakdown of lysine, 2,6-diaminohexanoic acid. (Gene Ontology, GO_0006554)
response to metformin: GDF15
  Any process that results in a change in state or activity of a cell or an organism (in terms of movement, secretion, enzyme production, gene expression, etc.) as a result of a metformin stimulus. (Gene Ontology, GO_1901558)
glycolate catabolic process: HAO1
  The chemical reactions and pathways resulting in the breakdown of glycolate, the anion of hydroxyethanoic acid (glycolic acid). (Gene Ontology, GO_0046296)
glycerol-3-phosphate biosynthetic process: GK, GK2, GK3, GK5
  The chemical reactions and pathways resulting in the formation of glycerol-3-phosphate, a phosphoric monoester of glycerol. (Gene Ontology, GO_0046167)
positive regulation of protein glycosylation: CHORDC1, GOLGA2, RAMP1, SLC51B
  Any process that activates or increases the frequency, rate or extent of the glycosylation of one or more amino acid residues within a protein. Protein glycosylation is the addition of a carbohydrate or carbohydrate derivative unit to a protein amino acid, e.g. the addition of glycan chains to proteins. (Gene Ontology, GO_0060050)
pro-T cell differentiation: SPI1
  The process in which a precursor cell type acquires the specialized features of a pro-T cell. Pro-T cells are the earliest stage of the T cell lineage but are not fully committed. (Gene Ontology, GO_0002572)
spindle checkpoint signaling: CHFR
positive regulation of thymocyte migration: ADAM8, CCR2, XCL1
  Any process that activates or increases the frequency, rate or extent of thymocyte migration. (Gene Ontology, GO_2000412)
leukotriene A4 biosynthetic process: ALOX5
monosaccharide biosynthetic process: CHST15, UBL4A
  The chemical reactions and pathways resulting in the formation of monosaccharides, polyhydric alcohols containing either an aldehyde or a keto group and between three to ten or more carbon atoms. (Gene Ontology, GO_0046364)
regulation of interleukin-2-mediated signaling pathway: PTPN2
  Any process that modulates the frequency, rate or extent of interleukin-2-mediated signaling pathway. (Gene Ontology, GO_1902205)
positive regulation of hair cycle: TERT, TSKU
  Any process that activates or increases the frequency, rate or extent of the cyclical phases of growth (anagen), regression (catagen), quiescence (telogen), and shedding (exogen) in the life of a hair. (Gene Ontology, GO_0042635)
embryonic foregut morphogenesis: GATA4, SOX17
  The process in which the anatomical structures of the foregut are generated and organized, during the embryonic phase. (Gene Ontology, GO_0048617)
lipoprotein lipid oxidation: SAMD1
positive regulation of strand invasion: WRN
regulation of detection of glucose: EXTL3, REG3A
  Any process that modulates the frequency, rate or extent of detection of glucose. (Gene Ontology, GO_2000970)
response to sodium arsenite: DAXX, HNRNPA1, HSF1, MAPK13, ZC3H12A
globoside biosynthetic process via lactosylceramide: ST3GAL2
establishment of natural killer cell polarity: SNX27
  The directed orientation of natural killer cell signaling molecules and associated membrane rafts towards a chemokine gradient or a contact point with a cell displaying natural killer cell activating ligands. (Gene Ontology, GO_0001770)
regulation of steroid hormone secretion: GDF9
  Any process that modulates the frequency, rate or extent of steroid hormone secretion. (Gene Ontology, GO_2000831)
response to cocaine: CHRNB2, CRHBP, DRD2, DRD3, DRD4, TGM2
  Any process that results in a change in state or activity of a cell or an organism (in terms of movement, secretion, enzyme production, gene expression, etc.) as a result of a cocaine stimulus. Cocaine is a crystalline alkaloid obtained from the leaves of the coca plant. (Gene Ontology, GO_0042220)
transition between fast and slow fiber: ACTN3
  The process of conversion of fast-contracting muscle fibers to a slower character. This may involve slowing of contractile rate, slow myosin gene induction, increase in oxidative metabolic properties, altered electrophysiology and altered innervation. This process also regulates skeletal muscle adapatation. (Gene Ontology, GO_0014883)
regulation of gliogenesis: NF2, SOX8
  Any process that modulates the frequency, rate or extent of gliogenesis, the formation of mature glia. (Gene Ontology, GO_0014013)
TORC2 complex disassembly: TANK
